# Ehlers-Danlos syndrome classic type 1

Organism: Homo sapiens
Source: Alliance of Genome Resources disease annotations
Evidence codes: IAGP association of genotype and phenotype; IEA electronic annotation

An Ehlers-Danlos syndrome that is characterized by loose-jointedness and fragile, bruisable skin that heals with peculiar 'cigarette-paper' scars and that has material basis in heterozygous mutation in the collagen alpha-1(V) gene (COL5A1) on chromosome 9q34.

Associated genes (3):
- COL5A1 (collagen type V alpha 1 chain): implicated, IAGP | implicated via orthology, IEA based on Col5a1 (Mmu)
- COL5A2 (collagen type V alpha 2 chain): implicated via orthology, IEA based on Col5a2 (Mmu)
- LUM (lumican): implicated via orthology, IEA based on Lum (Mmu)

Identifier: DOID:14720
Synonyms: EDS1; EDSCL1; EDS I; Ehlers-Danlos syndrome, classic severe form; Ehlers-Danlos syndrome, classic type; Ehlers-Danlos syndrome, Gravis type
Parent terms: is a autosomal dominant disease; is a Ehlers-Danlos syndrome
